regulation of mitochondrial transcription
Homo sapiens, Gene Ontology annotations

Any process that modulates the frequency, rate or extent of transcription occurring in the mitochondrion.

Identifier: GO:1903108
Synonyms: regulation of transcription from mitochondrial promoter
Parent terms: is a regulation of DNA-templated transcription; is a regulation of mitochondrial gene expression
Regulates: regulates mitochondrial transcription
Child terms with annotated genes: positive regulation of mitochondrial transcription (2)
Aspect: biological process
Evidence codes: IBA biological aspect of ancestor; IDA direct assay; IEA electronic annotation; IMP mutant phenotype

Genes annotated directly (6):
- KANSL1 (KAT8 regulatory NSL complex subunit 1): involved in, IDA PMID:27768893
- KANSL3 (KAT8 regulatory NSL complex subunit 3): involved in, IDA PMID:27768893
- KAT8 (lysine acetyltransferase 8): involved in, IDA PMID:27768893; IEA
- METTL4 (methyltransferase 4, N6-adenosine): involved in, IMP PMID:32183942
- MTERF3 (mitochondrial transcription termination factor 3): involved in, IBA
- MTRES1 (mitochondrial transcription rescue factor 1): involved in, IMP PMID:31226201; IBA

Further genes annotated to more specific terms (2):
PRKAA1, TEFM
